Organism: Rattus norvegicus
Source: Gene Ontology annotations
Aspect: molecular function
Evidence codes: IBA biological aspect of ancestor; IDA direct assay; IEA electronic annotation; IMP mutant phenotype; ISO sequence orthology; ISS sequence or structural similarity; NAS non-traceable author statement; TAS traceable author statement

Genes annotated directly (28):
- Gabrr2 (gamma-aminobutyric acid type A receptor subunit rho 2): enables, TAS PMID:11891787
- Gabrg2 (gamma-aminobutyric acid type A receptor subunit gamma 2): enables, IDA PMID:2561970; ISO
- Clic2 (CLIC family member 2): enables, IEA; IBA
- Clcc1: enables, IDA PMID:11279057; IMP PMID:11279057; IBA; ISO
- Mfsd8 (major facilitator superfamily domain containing 8): enables, IBA; IEA; ISO
- Best3 (bestrophin 3): enables, IEA; IBA; ISO
- Slc17a8 (solute carrier family 17 member 8): enables, IDA PMID:27133463; IEA
- Best2 (bestrophin 2): contributes to, ISO | enables, IEA; IBA; ISO
- Slc17a7 (solute carrier family 17 member 7): enables, IDA PMID:10938000; IDA PMID:19169251; ISS; IEA; 1 more
- Gabrb3 (gamma-aminobutyric acid type A receptor subunit beta 3): enables, IDA PMID:12356876; IEA
- Best4 (bestrophin 4): enables, IEA; IBA; ISO
- Clcn4 (Cl-/H+ antiporter 4): enables, IBA; ISO
- Gabrb2 (gamma-aminobutyric acid type A receptor subunit beta 2): enables, IMP PMID:18281286; IEA
- Cftr (CF transmembrane conductance regulator): enables, IEA; ISS; ISO
- Clcnkb: enables, IDA PMID:8021279; IEA; ISO
- Best1 (bestrophin 1): contributes to, ISO | enables, IEA; ISO
- Gabra5 (gamma-aminobutyric acid type A receptor subunit alpha 5): enables, TAS PMID:2153588
- Bsnd (barttin CLCNK type accessory subunit beta): contributes to, ISS; IEA; ISO
- Clcn7 (Cl-/H+ antiporter 7): enables, IBA
- Slc17a6 (solute carrier family 17 member 6): enables, IDA PMID:27133463; IEA
- Clcn6 (Cl-/H+ antiporter 6): enables, IEA
- Clic4 (CLIC family member 4): enables, IDA PMID:12237120; IBA
- Clic1 (CLIC family member 1): enables, IBA; ISO
- Gabrg3 (gamma-aminobutyric acid type A receptor subunit gamma 3): enables, IDA PMID:1311098
- Clic6 (CLIC family member 6): enables, ISS; ISO
- Clcn3 (Cl-/H+ antiporter 3): enables, IDA PMID:10915634; IBA; ISO
- Clcnka: enables, IDA PMID:12111250; IDA PMID:7680033; IEA; ISO
- Clic5 (CLIC family member 5): enables, IDA PMID:8537381; IBA

Genes annotated directly: enables, ISO (5):
Clic3, Slc1a4, Ttyh3, Chgb, Clca4

Genes annotated directly: enables, IEA; ISO (7):
Clca2, Oca2, Slc26a9, Slc26a8, Ano1, Slc26a7, Slc26a11

Shown not to apply (3):
- Ttyh1 (tweety family member 1)
- Ttyh2 (tweety family member 2)
- Ttyh3 : enables, ISO

Complexes and other annotated entities (4):
- GABA-A receptor, alpha4-beta2-delta: enables, NAS PMID:34417930
- GABA-A receptor, alpha6-beta2-delta: enables, NAS PMID:34417930
- GABA-A receptor, alpha6-beta3-delta: enables, NAS PMID:34417930
- GABA-A receptor, alpha6-beta3-gamma2: enables, NAS PMID:34417930

Further genes annotated to more specific terms (37):
Ano10, Ano2, Ano4, Ano5, Ano6, Ano7, Ano8, Ano9, Aqp6, Clca1, Clca4l, Clca5, Clcn1, Clcn2, Clcn5, Clns1a, Gabra1, Gabra2, Gabra3, Gabra6, Gabrb1, Gabrd, Gabre, Gabrp, Gabrq,
Gabrr1, Gabrr3, Glra1, Glra2, Glra3, Glra4, Glrb, Pacc1, Slc1a7, Tmc4, Ttyh1, Ttyh2

GO term: chloride channel activity
Enables the energy-independent facilitated diffusion of a chloride ion through a transmembrane aqueous pore or channel.
Identifier: GO:0005254
Parent terms: is a monoatomic anion channel activity; is a chloride transmembrane transporter activity
Child terms with annotated genes: intracellularly calcium-gated chloride channel activity (21); voltage-gated chloride channel activity (12); intracellularly ATP-gated chloride channel activity (1); extracellularly glutamate-gated chloride channel activity (2); extracellularly glycine-gated chloride channel activity (5); GABA-gated chloride ion channel activity (17); glycine-gated chloride ion channel activity (2); pH-gated chloride channel activity (2); volume-sensitive chloride channel activity (5)
